# GOBP_PROTEIN_TRANSPORT

Organism: Mus musculus
Source: MSigDB 2026.2.Mm, GO biological process

protein transport

Members (1262):
Nkx6-1 Arl1 Myh9 B4galnt2 Gm49336 Abca12 Lrp2 Snord35a Calr Pex12 Xpo1 Selenot Nup160 Lrrc7 Ist1 Csk Nbr1 Cd2ap Grk3 Stat3 Timm17a Guk1 Timm50 Vps16 B3gat3
Afg2b Atg7 Tmed3 Heatr3 Gapvd1 Sec23b Rhbdf1 Fshb Cd36 Adcy5 Pard6a Scamp4 Ppia Grin2a Acvr1c Wls Cry2 Gnaz Timm17b Drd1 Snx9 Agtr2 Ube2g2 Pex6 Rapgef3
Ap3m2 Il1rn Wwp2 Ift27 Marcks Kif5b Vps33b Ube2q1 Cltb Rab5a Rims1 Ptprn2 Rab24 Unc13b P3h1 Hsp90ab1 Uggt1 Txnip Foxo1 Arl14 Appl2 Apbb3 Tuba1a Ccl5 Gckr
Crlf1 Tbk1 Ift20 Ngfr Pla2g6 Pick1 Tbc1d13 Park7 Neurl3 Kcnip3 Elmod3 Stx19 Rab5b Kpna7 Snord33 Snx1 Stxbp1 Vip Olfm2 Aldoa Ncoa6 Ttn Hsp90aa1 Apobec1 Cpe
Ap1s1 Bloc1s2 Ywhab Pex13 Ap3s1 Slc9b2 Uts2 Hps6 Gas6 Surf4 Ap1s2 Mtch1 Camk4 Rab34 Ank3 Pkdcc Apbb1 Vamp2 Tmed4 Gga2 Hyal2 Snx3 Ahcyl1 Afm Ranbp3
Rcn3 Nutf2 Tlr4 Sytl3 Vps25 Arl4c Tm7sf3 Chchd4 Sec24c Comt Arhgap44 Rab18 Ipo4 Atp2c1 Emd Ccdc186 Plk3 Oga Nlrp3 Tgfb3 Fam170a Arl11 Fndc1 Mtch2 Cacng4
Mup4 Aspscr1 Kpnb1 Il10ra Elmod1 Rufy3 Agrn F2rl1 Rfx3 Mavs Vps13a Uqcc2 Ifi27 Mapk1 Sergef Zdhhc2 Myh10 Rep15 Xpot Hm629797 Ergic3 Snx4 Bmal1 Map4k4 Exph5
Dlg3 Sorcs2 Snord34 Krt18 Ptpmt1 Rrbp1 Epb41l1 Snapin Ucn3 Vps37d Gpihbp1 Smad2 Vhl Rab27a Cdk16 Rd3 Krt20 Cog7 Tram2 Tcirg1 Srpra Rhbdd3 Cdk5 Chmp1a Rap1gds1
Lypla1 Rab29 Ptger4 Pcnt Rab11a Aldh7a1 Hsp90b1 Hgs Grpel1 Kcnq1 Caps2 Tmem132a Tmed7 Hspa9 Scamp2 Sri Pkig Srebf1 Mup2 Bcl3 Cd74 Derl1 Doc2b Ier3ip1 Wdr11
Ei24 Ranbp6 Bcap31 Bag3 Ric1 Arfip1 Mlxipl Large1 Ppm1f Grpel2 Cbln1 Nlrp6 Cd24a Ipo7 Stx4a Timm21 Tunar Rab1a Pim3 Itgb1 Mbtps1 Psap Blzf1 Stx12 Rab22a
Npm1 Rapgef4 Stk3 Or51e2 Cacna1c Rest Ffar1 Sqstm1 Dennd10 Laptm5 Nr1h4 Apob Rab11fip1 Rbp4 Adora2a Ndp Golga7 Mfsd8 Hnf1b Sp100 Ndel1 Chmp2a Six3 Rab43 Ap1s3
Nfatc3 Frat1 Rab8a Abat Trim37 C2cd2l Lyset Myo5b Gcc2 Rph3al Mmp13 Prr5l Gdpd2 Il12a Ranbp3l Cog2 Chmp1b Ncoa4 Nup50 Duoxa1 Kcnk16 Pfkfb1 Ramp3 Vps8 Ppp3ca
Siglech Nr1d1 Snx6 Spag17 Ufm1 Rilpl2 Usp9x H13 Sncg Drd2 Myo18a Gusb Exoc6 Frat2 Neo1 Adcy8 Cask Dnm2 Mapk8ip3 Slc7a11 Mon1a Mir200a Ep300 Casp1 Nxt1
Tomm40 Srrm3 Rab26 Rab38 Stx16 Trarg1 Irs2 Tomm7 Sfn Pfkm Akap5 Snx18 Camp Ap1m2 Tmed10 Pik3c3 Fam3a Kpna2 Nup62cl Jup Irgm2 Ap1m1 Stxbp3 Cela2a Rab20
Ang2 Abra Fkbp1b Vti1b Snx20 Tram1 Xbp1 Pfkl Bsg Ap2s1 Pttg1ip2 Adra2a Stx1a Srp14 Nnat A1cf Clta Ifnb1 Syndig1 Rangap1 Snx27 Hcfc1 Wdr44 Slu7 Gpn1
Arl4d Dgat1 Rtn2 Duoxa2 Stx11 Ift22 Adam9 Rhob Vmp1 Rftn1 Bbs1 Ppard Flna Gip Adipoq Sybu 1700009N14Rik Wipf1 Tpr Egr2 Brca1 Copb2 Napg Abcc8 Stx1b
Mup11 Uso1 Htt Golph3 Vps26a Neurod1 Cnst Tmem258 Mup5 Vldlr Gja1 Ddx5 P2rx7 Egf Cdh1 Rims2 C2cd5 Zc3h12a Lep Tcf7l2 Il33 Mon2 Pex1 Slc18a2 Kcnn4
Clstn3 Mlph Ap4m1 Trpm4 Eny2 Ipo5 Rbm4 Pikfyve Myo7a Nedd4 Snap91 C1qtnf4 Umod Cpt1a Cyp51 Tmed11 Hdac3 Prkd1 Arfip2 Irs1 Spg11 Tomm40l Aacs Ipo9 Idua
Myom1 Chml Nup54 Zfand1 Snupn Derl2 Slc8b1 Irgm1 Slc16a1 Sec61b Sh3kbp1 Arl5a Kif5c Rab7 Eps15 Fgf9 Osbp Rabl3 Tvp23b Erp29 Pex39 Arl8a Caly Camk1 Arhgef5
Picalm Piwil4 Neto1 Scfd1 Unc119 Ap3b2 Zpr1 Cdc42 Pck2 Stxbp5l Fam3d Fgg Pik3r1 Timm44 Sort1 Cbl Tnfrsf1a Mecp2 Midn Ppt1 B3glct Nr1h3 Nup133 Mylk Anxa5
Tomt Snx7 Nploc4 Dnlz Arf2 Tmem97 Prickle1 Nup107 Chrd Msr1 Copz2 Epm2a Timm23 Stx17 Ins2 Pofut3 Sirt7 Apoc2 Rab13 Dnajc15 Pex3 Bcap29 Rptor Rsad2 Dyrk1a
Tomm22 Pcsk1 Calcrl Vamp4 Chp2 Sar1b Tmem181a Lin7b Ap1b1 Nup98 Fabp1 Hcar2 Sorl1 Smo Atp13a2 Cd200 Vcp Mllt6 Ppp3r1 Tomm20l Kif13a Sco1 Abca1 Zfp384 Rab28
Fam76b Hif1a Apoe Fkrp Ipo11 Ednrb Tgfb1 Clip1 Tfr2 Vps37a Hfe Snx5 Sytl1 Mapk10 Kcmf1 Dnm1l Oaz1 Map1a Lonp2 Tlk1 Rab11b Raf1 Pex2 Lmf1 Stx18
Unc93b1 Nos3 Prkcd Cdkn1a Bcr Dnajc19 Rhbdd1 Rab31 Acd Syk Elavl1 Oprm1 Prkce Gpr119 Sys1 Hspa5 Zdhhc19 Vps45 Gdi1 Ptpn22 Dmap1 Cse1l Klc1 Mc4r Nos1
Mup1 Pttg1ip Gnptab Mup3 Appl1 Src Hnrnpm C1qtnf5 Faf2 Kpna4 Sytl4 Igtp Hpse Syt4 Birc5 Hspb1 Stx5a Ube2j1 Arl5c Syt9 Gipr Stx7 Oxct1 Trim23 Ang6
Wdr72 Glud1 Ptpn23 Ptpn11 Tnpo2 Stx2 Ang5 Nlgn2 Pex26 Fam3b Myrip Tnf Vps11 Scamp3 Lrp1 Bbs2 Prpf4b Pcm1 Cchcr1 Copg1 Med1 Gbp4 Vps39 Sec23a Chm
Il6 Psmd9 Rac1 Gck Nup155 Bard1 5730455P16Rik H2-DMa Nup153 Isl1 Trp53 Stx3 Cacna2d1 Inhbb Tlr2 Sec13 Sec24d Neurl1b Akt1 Sirt1 Sar1a Rfx6 Pex14 Golga4 Stk4
Ran Rab6b Ap2a1 Ap3b1 Tmed2 Sec24b Kcnb1 Arfrp1 Samm50 Lcp1 Tnpo3 Dnaja1 Efna5 Cnr1 M6pr Kif3b Il1a Dag1 Sumo1 Tmco6 Gfap Alox5 Ghsr Arf1 Lyst
Ap4e1 Arrdc4 Oaz2 Kpna1 Mdfic Cacna1e Tiam1 Rab11fip3 Cttn Ripor1 Madd Arf3 Angpt1 Fto Dph3 Prkaca Kcnj6 Smurf1 Pde8b Kif1a Tmem167 Nsg1 Fgb Sytl5 Scamp1
Gpld1 Frmpd1 Exoc6b Sucnr1 Phb2 Svip Drd4 Ndfip1 Nr1h2 Ap2b1 Gprc6a Ucp2 Ahi1 Hnf4a Col1a1 Ctdspl2 Crh Eif4enif1 Lin7a Clip3 Kcnq3 Pex19 Prepl Lmna Myo5a
Ranbp17 Mmp12 Mon1b Bad Apba1 Tomm34 Prkcq Snx10 Xpo6 Tek Pex5l Rab11fip5 Myo1b Scrib Cd38 Arrdc1 Ghrl Copz1 Rab32 Pom121l2 Zdhhc17 Vipas39 Steap3 Lin7c Macf1
Ptgs2 Trpm2 Edem2 Apoc3 Kif3a Ipo8 Nup188 Rab8b Clstn1 Exoc4 Hmgcr Romo1 Rab23 Stam Epha5 Klf7 Casr Per2 Pclo Tram1l1 Tsc2 Oaz3 Rufy1 Rasl2-9 Snx13
Igf1 Zfyve16 Cenpf Rph3a Snf8 Ap4s1 Plek Pde1c Phip Unc119b Ptpn14 Arl4a Ifng Gcg Chrm1 Gpr39 Glul Erlec1 Gja5 Cep131 Nup88 Ins1 Brsk2 Mtnr1b Chmp1b2
Snx12 Gripap1 Copa Blk Syvn1 Agt Cacna1d Myt1 Ang4 Bmp4 Selenok Lsr Cwh43 Dynll1 Hadh Tardbp Stxbp4 Akirin2 Srp54c Pex16 Stxbp2 Gli3 Cyb5r4 Rbm22 Phaf1
Pafah1b1 Sstr5 Ubr4 Lpar1 Syt7 Dlg2 Ensa Pkia Selenos Xpo5 Cav1 Grip2 Snx11 Rab6a Gpn3 Hdac6 Ect2 Ktn1 Ramp2 Cfl1 Commd1 Chga Tacr2 Zfand2b Myo5c
Slc2a2 Pik3r4 Nmu Nup93 Il13 Os9 Trpa1 Ildr2 Abcg1 Baiap3 Tfrc Fam53a Nf1 Pgrmc1 Optn Fras1 Acsl3 Ift46 Prf1 Rhbdf2 Cltc Kif5a Arl6ip5 Cog3 Cep290
Hmga1 Cd3g Sel1l Rab14 Rilpl1 Vps36 Cabp1 Ipo13 Mdm2 Pfkfb2 Chp1 Bloc1s6 Serp1 Mapk14 Nsg2 Foxa2 Srcin1 Hcls1 Rffl Hnf1a Nagpa C1qtnf3 Tango6 Trip11 Lman2l
Clock Pam16 Tgs1 App Nr0b2 Vps35 Lhcgr Fga Pom121 Ccn3 Pik3r2 Uhmk1 Tfap2b Sirt6 Tgfb2 Gga1 Vps28 Rab10 Kcnq2 Tmed1 Snx8 Ubr5 Trh Ubac2 Ptprn
Gnao1 Arl6 Ramp1 Pparg Nup85 Agtr1a Edem1 Gdi2 Eipr1 Cubn Cdk1 Arfgap3 Tenm1 Ywhah Rpain Washc1 Apod Cckar Tango2 Kat5 Ap3s2 Six2 Atg14 Arl8b Fam53c
Tmed5 Mrgpre Arrb1 Efcab7 Rab5c Slc25a22 Bglap2 Vegfc Sprn Pofut4 Rab11fip2 Ndfip2 Ing1 Rab4a Il12b Jagn1 Mia3 Fermt1 Nfkbia Atf2 Kcnj8 Napa Nek7 Ate1 B2m
Rack1 Rab17 Pck1 Gper1 Nrxn1 Ppid Filip1l Ap2m1 Kpna6 Nmur1 Ap2a2 Ap1g1 Chmp3 Cga Sec62 Tmed6 Nup214 Rab1b Dnajc27 Arf5 Rab19 Vps37c Ap1g2 Tmed9 Gsdmd
Nos2 Hmgn3 Sec24a Copg2 Nadk Tamalin Notch1 Npff Lepr Kcnj11 Pdcd6 Snap23 Prkcz Csprs Gpr27 Tomm70a Scg5 Acvr2b Mir130a Ap4b1 Chmp2b Ice1 Mia2 Rab2a Snord32a
Copb1 Ap3d1 Cplx1 Mir410 Pola2 Vti1a Ywhae Scfd2 Mbtps2 Pde3b Sec61a1 Dynlt1b Trim28 C1qtnf12 Septin8 Arf4 Dnajc1 Insig1 Nfkbiz Gpr68 Drd3 Gnas Trem2 Lrrc8a Trpm5
Anp32b Mafa Cavin1 Snx21 Sacm1l Glrx Rab3a Ddx56 Kpna3 Fshr Vamp5 Psen1 Frmd4a Stradb Slc25a12 Aup1 Dtnbp1 Camk2a Ndufaf2 Nr4a1 Pdx1 Cplx3 Appbp2 Amn Nsf
Cmtm6 Traf3ip2 Sptbn1 Tomm20 Reep2 Sidt2 Bloc1s3 Clu Nup35 Scarb2 Vps41 Ap3m1 Ehd1 Igf2r Adtrp Ppp3cb Acsl4 Slc30a8 Dctn1 Comp Adcyap1 Napb Stx8 Rab27b Arf6
Vps26c Nolc1 Camk2n1 Anxa1 Snx16 Fam91a1 E2f3 Herpud1 Vps18 Sytl2 Cdkn2a Cln3 Gga3 Snx2 Vps26b Tert Hspa8 Atp6ap1 Mlc1 Vps33a Mttp Sec61g Glp1r Ppm1a Cbln4
Adig Vps53 Camsap3 Snap47 Scamp5 Pex7 Tmem129 Slc12a2 Tsg101 G6pc2 Zdhhc12 Kif20b Cartpt Ptpn5 Grip1 Becn1 Mpdz Lyplal1 Ptpn1 Srp54a Rab21 Uaca Ranbp2 Cck Mcu
Creld2 Mtnr1a Vamp8 Insig2 Zbed6 Ankle1 Tnpo1 Zic1 Rabl2 Porcn Akap1 Pex10 Desi1 Sh3tc2 Lmtk2 Lamp2 Lrsam1 Adar Asph Ufd1 Xpo4 Vps4a Sec63 Xpo7 Negr1
Agap3 Prkn Ankrd1 Arhgap1 Derl3 Hps1 Crhr2 Hikeshi Syt13 Fam53b Stx6 Pkd1 Psen2 Jak2 Egfr Snx30 Strada Tgfbrap1 Snap25 Slc1a1 Vps37b Gsk3b Slc4a8 Rxra Pdcd10
Sirt4 Grik2 Hspa4 Snx19 Yod1 Il1b Golph3l Txn1 Nup62 Vgf Pml Tbc1d1 Vamp3 Vps54 Peg12 Pde4c Hdac1 Idh2 Svbp Timm22 Uevld Ang Sirt3 Lrp5 Shh
F2r Snx33 Vsnl1 Arl5b Mpc2 Sox4 Sec61a2 Lrrk2 Pex5 Capn10 Ptger3 Exoc7

Exact source: GO:0015031
